Relations of Homo sapiens LINC00092 in curated interaction databases, through Pathway Commons

LINC00092 interacts with RIGI (BioGRID) [PMID 32513696].